# brain development

Organism: Xenopus tropicalis
Source: Gene Ontology annotations
Aspect: biological process
Evidence codes: IBA biological aspect of ancestor; IEA electronic annotation; IEP expression pattern; IMP mutant phenotype; ISS sequence or structural similarity

The process whose specific outcome is the progression of the brain over time, from its formation to the mature structure. Brain development begins with patterning events in the neural tube and ends with the mature structure that is the center of thought and emotion. The brain is responsible for the coordination and control of bodily activities and the interpretation of information from the senses (sight, hearing, smell, etc.).

Genes annotated directly (8):
- shroom2 (shroom family member 2): acts upstream of or within, IEP PMID:16987870
- irx1 (iroquois homeobox 1): acts upstream of or within, ISS; IEA
- dlg5 (discs large homolog 5): acts upstream of or within, IMP PMID:32631816
- tmx2 (thioredoxin related transmembrane protein 2): acts upstream of or within, ISS | involved in, IBA
- irx3 (iroquois homeobox 3): acts upstream of or within, ISS; IEA
- git1 (G protein-coupled receptor kinase interacting ArfGAP 1): acts upstream of or within, IEA | involved in, IBA
- irx2 (iroquois homeobox 2): acts upstream of or within, ISS; IEA
- git2 (G protein-coupled receptor kinase interacting ArfGAP 2): acts upstream of or within, IEA | involved in, IBA

Genes annotated directly: acts upstream of or within, IEA (10):
pals1, irx4, pou3f4, clp1, irx5, hspg2, pou3f2, mkx, pou3f1, pou3f3

Genes annotated directly: involved in, IBA (46):
- sox12 (SRY-box 12)
- atxn1l (ataxin 1-like)
- pbx2 (pre-B-cell leukemia homeobox 2)
- rtn3 (reticulon 3)
- rab3gap1 (RAB3 GTPase activating protein catalytic subunit 1)
- l1cam (L1 cell adhesion molecule)
- sox14 (SRY-box 14)
- meis2 (Meis homeobox 2)
- amigo1 (adhesion molecule with Ig-like domain 1)
- six3 (SIX homeobox 3)
- rtn4 (reticulon 4)
- sox15 (SRY-box 15)
- sox11 (SRY-box 11)
- sox2 (SRY-box 2)
- chl1 (cell adhesion molecule L1-like)
- amigo3 (adhesion molecule with Ig-like domain 3)
- mast1 (microtubule associated serine/threonine kinase 1)
- pax6l (paired box 6 like)
- cntn1 (contactin 1)
- nipbl (NIPBL, cohesin loading factor)
- emx2 (empty spiracles homeobox 2)
- sox21 (SRY-box 21)
- nrg1 (neuregulin 1)
- cdk5r2 (cyclin-dependent kinase 5, regulatory subunit 2 (p39))
- amigo2 (adhesion molecule with Ig-like domain 2)
- LOC100498128 (cyclin-dependent kinase 5 activator 1)
- nrcam (neuronal cell adhesion molecule)
- pbx3 (pre-B-cell leukemia homeobox 3)
- cdk5r1 (cyclin-dependent kinase 5, regulatory subunit 1 (p35))
- sdk2 (sidekick cell adhesion molecule 2)
- emx1 (empty spiracles homeobox 1)
- sox3 (SRY-box 3)
- sox4 (SRY-box 4)
- cntn4 (contactin 4)
- cntn2 (contactin 2)
- sox1 (SRY-box 1)
- cxcr4 (C-X-C motif chemokine receptor 4)
- aatk (apoptosis-associated tyrosine kinase)
- pax6 (paired box 6)
- cntn5 (contactin 5)
- nyap2 (neuronal tyrosine-phosphorylated phosphoinositide-3-kinase adaptor 2)
- emx1l (empty spiracles homeobox 1 like)
- znf335 (zinc finger protein 335)
- nfasc (neurofascin)
- meis1 (Meis homeobox 1)
- vax1 (ventral anterior homeobox 1)

Further genes annotated to more specific terms (31):
- agtpbp1 (ATP/GTP binding carboxypeptidase 1)
- akna (AT-hook transcription factor)
- btbd3 (BTB (POZ) domain containing 3)
- cep120 (centrosomal protein 120kDa)
- ctnna2 (catenin alpha 2)
- dct (dopachrome tautomerase)
- draxin (dorsal inhibitory axon guidance protein)
- foxb1 (forkhead box B1)
- foxd1 (forkhead box D1)
- hes7 (hairy and enhancer of split 7, gene 1)
- hesx1 (HESX homeobox 1)
- kdm7a (lysine (K)-specific demethylase 7A)
- lhx6 (LIM homeobox 6)
- lhx8 (LIM homeobox 8)
- lrp6 (LDL receptor related protein 6)
- mettl14 (methyltransferase 14, N6-adenosine-methyltransferase non-catalytic subunit)
- ndnf (neuron-derived neurotrophic factor)
- neurog2 (neurogenin 2)
- nr6a1 (nuclear receptor subfamily 6 group A member 1)
- otx1 (orthodenticle homeobox 1)
- plxna4 (plexin A4)
- prdm13 (PR domain containing 13)
- sall1 (spalt-like transcription factor 1)
- sall3 (spalt-like transcription factor 3)
- sall4 (spalt-like transcription factor 4)
- sez6l (seizure related 6 homolog-like)
- sez6l2 (seizure related 6 homolog like 2)
- tacc1 (transforming, acidic coiled-coil containing protein 1)
- tacc2 (transforming, acidic coiled-coil containing protein 2)
- tacc3 (transforming acidic coiled-coil containing protein 3)
- tbr1 (T-box, brain 1)

Identifier: GO:0007420
Parent terms: is a animal organ development; part of central nervous system development; part of head development
Child terms with annotated genes: forebrain development (24); midbrain development (4); hindbrain development (5); midbrain-hindbrain boundary development (3); brain morphogenesis (1)
